glycosylphosphatidylinositol biosynthesis defect 16
Danio rerio, Alliance of Genome Resources disease annotations

An autosomal recessive intellectual developmental disorder that has material basis in homozygous or compound heterozygous mutation in the PIGC gene on chromosome 1q23.

Identifier: DOID:0081223
Synonyms: intellectual developmental disorder, autosomal recessive 62; mental retardation, autosomal recessive 62; MRT62
Parent terms: is a autosomal recessive intellectual developmental disorder; is a Glycosylphosphatidylinositol Deficiency
Evidence codes: IEA electronic annotation

Associated genes (1):
- pigc (phosphatidylinositol glycan anchor biosynthesis, class C): implicated via orthology, IEA based on PIGC (Hsa)
